vacuole fission
Candida parapsilosis CDC317, Gene Ontology annotations

The division of a vacuole within a cell to form two or more separate vacuoles.

Identifier: GO:0140572
Parent terms: is a organelle fission
Aspect: biological process
Evidence codes: IEA electronic annotation

Genes annotated directly (1):
- DNM1 (dynamin-related GTPase): acts upstream of or within, IEA
